Guide to Pharmacology Chemical Ligands of Receptors
Organism: Homo sapiens
Source: Harmonizome
Chemical ligand-receptor interactions curated by experts

S38151: MCHR1
MRS928: ADORA1, ADORA2A, ADORA3
maprotiline: KCNJ5, KCNJ6, SLC6A2
plerixafor: ACKR3, CCR4, CXCR4
galanin(1-20) (human): GALR2
MRS2279: P2RY1
zonisamide: CA1, CA12, CA7
  A 1,2-benzoxazole compound having a sulfamoylmethyl substituent at the 3-position. (Chemical Entities of Biological Interest Ontology, CHEBI_10127)
Lys-kallidin: BDKRB1
ATX-II: SCN1A, SCN2A, SCN3A, SCN4A, SCN5A, SCN8A
JNJ-40068782: GRM2
BIM 23027: SSTR2
axitinib: KDR
bezafibrate: PPARA
cinacalcet: CASR
ONO-8713: PTGER1, PTGER3
trametinib: MAP2K1
  A pyridopyrimidine that is used (as its dimethyl sulfoxide addition compound) for the treatment of patients with unresectable or metastatic melanoma with BRAF V600E or V600K mutations, and who have not received prior BRAF inhibitor treatment. (Chemical Entities of Biological Interest Ontology, CHEBI_75998)
cetrorelix: GNRHR
iloperidone: DRD2, HTR1A, HTR6, HTR7
PTH-(1-34) (rat): PTH1R, PTH2R
L-(cis)-diltiazem: CACNA1F, CNGA1, CNGA2, CNGA3
NPY-(2-36) (pig): NPY1R, NPY2R, NPY4R
lorcaserin: HTR2A, HTR2B, HTR2C
OPC 4392: HTR6, HTR7
lenvatinib: FLT4, KDR
lisinopril: ACE
  A dipeptide that has formula C21H31N3O5. (Chemical Entities of Biological Interest Ontology, CHEBI_43755)
galanin(1-12): GALR2
osanetant: TACR1, TACR2, TACR3
PS020990: BDKRB1
LK 204-545: ADRB1, ADRB2
infliximab: TNF
